Organism: Homo sapiens
Source: Enrichr library DepMap CRISPR GeneDependency CellLines 2023
Set type: genes whose CRISPR knockout reduces the fitness of a cancer cell line
Resource: https://depmap.org/

Genes (612):
ADCY4 ADH5 ADSS2 AGBL4 AKR1B10 AKR1B15 AKR1D1 AKT1 ALAS1 ALG10 AMBRA1 AMY2A ANAPC13 ANAPC16 ANG ANGPTL5 ANKRD17 ANKRD36 ANTXRL AP1G2 AP1S2 APPBP2 ARF1 ARF6 ARHGAP11A
ARHGEF5 ARID1A ARID4B ARL5C ASCC3 ASF1A ASH2L ASNSD1 ATP2B1 ATP5MC2 ATP5ME ATP5MG BAMBI BBS5 BCL2L12 BET1 BICC1 BIRC6 BMI1 BMPR2 BNIP2 BOD1L1 BOLA3 BRAP BRCA1
BRMS1L BSND C1orf52 C5orf15 CAD CAND1 CAPZA2 CASC3 CASKIN2 CCDC125 CCDC6 CCNB1IP1 CCNC CCNT2 CDC20B CDH24 CDK3 CEBPE CEP43 CEP85 CFDP1 CFHR2 CFHR3 CHCHD5 CHD8
CHMP4A CHTF8 CHTOP CIDEB CIMAP3 CIP2A CIRSR CIT CKS2 CLCC1 CNEP1R1 CNIH4 CNOT7 COA5 COIL COL13A1 COMTD1 COQ10B COX10 COX11 COX4I1 COX5B COX6B1 COX6C COXFA4
CPNE6 CPSF7 CREB1 CRNN CS CSDE1 CSF3 CSHL1 CSN2 CSNK2A1 CTDNEP1 CTSG CWC25 CYB5R4 CYC1 DCAF11 DCP2 DCTN1 DDA1 DDI2 DEFB129 DHODH DHRS1 DHX29 DHX30
DHX40 DLAT DLD DMAC1 DNAJA1 DNAJA2 DNAJC12 DOCK6 DPPA3 DPY19L2 DPY19L4 DTD2 DUXA EDC4 EEF1A1 EEFSEC EFR3A EGR2 EIF4ENIF1 ELOF1 EMC9 EPX ERBB2 ERCC6 ERLN
ESCO2 EVI2B EXTL2 EZH2 FAHD2A FAM168A FANCM FAR2 FBF1 FBLIM1 FBXW7 FCGR1A FCHO2 FDFT1 FDX1 FERMT2 FOXA1 FRMPD2 FUBP1 GAB1 GALK1 GATAD2A GBP3 GCLM GFM1
GIGYF2 GIPC2 GLRX5 GMNN GNAQ GOT2 GRAMD2A GRB7 GRHL2 GSDMA GSDMB GZMH H3-3B H3C1 HARS2 HCFC1R1 HEATR6 HECTD1 HELZ HIGD1A HJV HMCES HNRNPA1 HNRNPA1L2 HNRNPF
HSF1 HSP90AB1 HUS1 HYCC2 IER3IP1 IFITM2 IKZF3 IL12RB2 INO80E INTS4 IP6K2 IPMK IPPK IREB2 IRF2BP2 IRF9 ISCA1 ITGAV ITGB4 ITGB5 ITM2B IWS1 JMJD6 KAT2A KAT7
KCNH7 KCTD10 KCTD18 KDM5B KGD4 KIAA1143 KIF14 KIFBP KIR2DL1 KLRF2 KMT2D KPNA2 KRABD5 KRAS KRT8 KRTAP21-1 LCE1F LCE2C LENG8 LGALS9 LIAS LIMD2 LIN54 LLGL2 LRRC1
LRRC3C LST1 LTB4R MANF MAPRE1 MBIP MBTD1 MBTPS2 MDP1 MED10 MED24 MED25 MED7 METTL1 METTL17 MFN1 MIB1 MICOS10 MIEN1 MIX23 MLX MMGT1 MRPL47 MRPL50 MRPL51
MRPS18B MRPS25 MRPS26 MRPS27 MRPS28 MRPS35 MRPS6 MSL1 MTCH2 MTF1 MTF2 MTMR4 MTRF1 MUL1 MYBL2 MYCBPAP MYH6 NAA35 NAA40 NACA2 NAMPT NAPSA NCDN NCKAP1 NCOA4
NDRG2 NDUFA1 NDUFA12 NDUFA13 NDUFA2 NDUFA3 NDUFA5 NDUFA6 NDUFA8 NDUFA9 NDUFAF3 NDUFAF4 NDUFB1 NDUFB2 NDUFB4 NDUFB5 NDUFB6 NDUFB8 NDUFC1 NDUFS1 NDUFS2 NDUFS3 NDUFS7 NDUFV1 NDUFV2
NEUROD2 NFE2L1 NFKBIA NFRKB NFU1 NFYA NGLY1 NME1 NME2 NMNAT1 NOAZFP NPAS3 NR1D1 NRBF2 NSRP1 NUBPL NUP58 OARD1 ORMDL3 OTUD4 OTUD5 PALB2 PARP2 PC PCBD2
PCGF1 PDE4D PDHA1 PDHB PDK2 PDS5A PDS5B PDSS2 PEX1 PGAP3 PGAP6 PHF20 PIGC PIK3CA PILRB PKN2 PLA2G12A PLAC8 PLEKHM1 PNISR PNMT PNPLA8 POLG2 POLQ POLR2M
POLR3D POLR3G PPA2 PPM1E PPM1G PPP1R1A PPP1R1B PPP1R3E PPP6R3 PRDX2 PRKAA2 PRPF39 PRR27 PRRC1 PSMB11 PSPC1 PSTK PTAR1 PTBP1 PTGDR PTP4A1 PTRH2 PUS7 PYURF PZP
QRICH1 QRSL1 RAB7A RALGAPA1 RANBP1 RANBP3 RAPGEFL1 RASGEF1A RBIS RBM10 RBM23 RBM5 RBP3 RCC1L REC8 RECQL5 RELA REV1 REV3L REXO2 RFC1 RFK RHOF RICTOR RING1
RMND5A RNASE3 RNASEK RNF123 RNF146 RNF168 RNF181 RNF212B RNF31 RPL13A RPL15 RPL21 RPL23A RPL35A RPL36A RPL6 RPL7L1 RPRD1B RPS10 RPS2 RPSA RRAGC RRN3 RSAD1 RSRC2
RTKN2 SACK1D SAMD4B SCAF4 SCNM1 SCPEP1 SCYL1 SDHAF2 SDHB SDR39U1 SEC62 SENP7 SEPHS2 SEPSECS SEPTIN4 SERINC4 SETD2 SIVA1 SLC20A1 SLC22A17 SLC25A16 SLC25A26 SLC25A38 SLC25A41 SLC2A1
SLC30A9 SLC38A11 SLC38A2 SLC39A10 SLC39A2 SLC3A2 SLC6A6 SLC7A5 SMAD6 SMARCA4 SMARCC2 SMARCD2 SMG1 SMG8 SMIM5 SMPD4 SNRNP48 SNRPA SNRPD3 SNX6 SOS1 SPAG5 SPDEF SPESP1 SPRR1B
SRRM2 SSBP1 STARD3 STRIP1 STXBP3 STXBP4 SUCLA2 SUCLG1 SUZ12 SVBP TACO1 TADA3 TAF13 TAF5L TBC1D10C TBL1XR1 TCAP TCERG1 TEN1 TESPA1 TFAP2A THAP5 THRA TIMMDC1 TLCD1
TM2D2 TMBIM6 TMEM11 TMEM14B TMEM92 TMEM94 TOM1L1 TOMM7 TOX4 TPTE2 TRAPPC6B TRIM47 TRIM65 TRIM9 TRMT10C TRPS1 TSC22D2 TSNAX TSPAN31 TSSK4 TTC14 TTC19 TUBD1 TUFM TUT7
UBA6 UBC UBE2H UBE2R2 UBE4B UBL4B UBR5 UCHL5 UGT2B15 UMPS UNC13D UNC5B UNK UQCRQ USE1 USP12 USP15 USP17L10 USP18 USP32 VEZF1 VPS36 VPS37C VPS54 WAC
WAPL WASF2 WBP2 WBP4 WDR26 WDR36 WDR70 WFDC13 WFDC9 WIPF2 XAGE3 XPR1 YJEFN3 YTHDF2 YWHAZ ZACN ZBTB7B ZC3H13 ZCWPW2 ZFHX2 ZGRF1 ZNF224 ZNF26 ZNF273 ZNF284
ZNF37A ZNF43 ZNF486 ZNF506 ZNF559 ZNF69 ZNF714 ZNF763 ZNF780B ZNF93 ZRANB2 ZYG11B

Gene list: UACC-893
